Disease: cortisone reductase deficiency 2
Species: Xenopus laevis
Database: Alliance of Genome Resources disease annotations
Description: A cortisone reductase deficiency that is characterized by a failure to regenerate cortisol via the enzyme 11-beta-hydroxysteroid dehydrogenase, resulting in ACTH-mediated adrenal hyperandrogenism, and has material basis in autosomal dominant inheritance of heterozygous mutation in the 11-beta-hydroxysteroid dehydrogenase type I (HSD11B1) gene on chromosome 1q32.
Identifier: DOID:0090140
Synonyms: CORTRD2; HSD11B1-RELATED CONDITION
Parent terms: is a autosomal dominant disease; is a cortisone reductase deficiency
Evidence codes: IEA electronic annotation

Associated genes (2):
- hsd11b1.L (hydroxysteroid (11-beta) dehydrogenase 1 L homeolog): implicated via orthology, IEA based on HSD11B1 (Hsa)
- hsd11b1.S (hydroxysteroid (11-beta) dehydrogenase 1 S homeolog): implicated via orthology, IEA based on HSD11B1 (Hsa)
